anterior hypodermis
Caenorhabditis elegans, Alliance of Genome Resources curated wild-type expression

cylindrical hypodermal syncytium in the head, including hyp1-hyp6

Identifier: WBbt:0005373
Parent terms: is a hypodermis
Child terms with annotated genes: hyp6 (59); hyp5 (52); hyp4 (55); hyp3 (46); hyp2 (38); hyp1 (39)

Genes expressed here (26):
- alg-1 (Protein argonaute-1): (Nematoda Life Stage, immunohistochemistry) PMID:22448270
- alg-2 (Protein argonaute-1): (Nematoda Life Stage, in situ reporter) PMID:22448270
- daf-16 (Forkhead box protein O): (Nematoda Life Stage, in situ reporter) PMID:29493066
- egl-44 (TEA domain-containing protein;Transcription enhancer factor-like protein egl-44): (Nematoda Life Stage, in situ reporter) PMID:23586691
- F22B7.9 (uncharacterized protein): (Nematoda Life Stage, in situ reporter) PMID:7581455
- F37B4.10 (C2H2-type domain-containing protein): (L3 larva Ce, in situ reporter) PMID:22901814
- fkh-9 (Forkhead transcription factor fkh-9): (Nematoda Life Stage, in situ reporter) PMID:23586691
- fln-2 (Calponin-homology (CH) domain-containing protein;Filamin-A;ZM domain-containing protein): (Nematoda Life Stage, in situ reporter) PMID:35575797
- gei-18 (GEX Interacting protein): (Nematoda Life Stage, in situ reporter) PMID:11997343
- gmap-1 (GM2 Activator Protein family member): (all stages Ce, in situ reporter) PMID:36339267; (dauer larva Ce, in situ reporter) PMID:36339267
- itr-1 (Inositol 1,4,5-trisphosphate receptor itr-1): (Nematoda Life Stage, in situ reporter) PMID:10499793
- mcp-1 (GDP-D-glucose phosphorylase 1): (Nematoda Life Stage, in situ reporter) PMID:21507950
- nhr-23 (Nuclear hormone receptor family member nhr-23): (L4 larva Ce, expression assay) PMID:33060131
- nhr-41 (Nuclear Hormone Receptor family;Nuclear hormone receptor E75;Nuclear receptor): (Nematoda Life Stage, in situ reporter) PMID:14738886
- nsy-4 (Clc-like protein): (2-fold embryo Ce, in situ reporter) PMID:16880124; (L1 larva Ce, in situ reporter) PMID:16880124
- pcbd-1 (Putative pterin-4-alpha-carbinolamine dehydratase): (Nematoda Life Stage, in situ reporter) PMID:25808955
- pkc-3 (Protein kinase C-like 3): (Nematoda Life Stage, immunohistochemistry) PMID:9422779
- ptr-6 (SSD domain-containing protein): (Nematoda Life Stage, in situ reporter) PMID:26857627
- qdpr-1 (Dihydropteridine reductase): (Nematoda Life Stage, in situ reporter) PMID:24353061
- raga-1 (GTP-binding protein): (adult Ce, in situ reporter) PMID:20523893
- sox-2 (HMG box domain-containing protein;Transcription factor sox-2): (Nematoda Life Stage, RNA in situ) PMID:26153233; (Nematoda Life Stage, in situ reporter) PMID:26341465
- srw-108 (G_PROTEIN_RECEP_F1_2 domain-containing protein): (Nematoda Life Stage, in situ reporter) PMID:29293491
- str-31 (Seven TM Receptor): (Nematoda Life Stage, in situ reporter) PMID:29293491
- uba-1 (E1 ubiquitin-activating enzyme): (Nematoda Life Stage, in situ reporter) PMID:21611156
- vab-3 (Paired box protein 6 homolog): (Nematoda Life Stage, RNA in situ) PMID:7659159; (Nematoda Life Stage, in situ reporter) PMID:7659159; 1 more
- ztf-6 (Zinc finger protein ztf-6): (L1 larva Ce, in situ reporter) PMID:29301976; (L2 larva Ce, in situ reporter) PMID:29301976

Further genes annotated to more specific terms (76):
- cut-6 (Cuticlin-6)
- let-7 (ncRNA)
- srp-2 (Serpin domain-containing protein)
- mir-785 (ncRNA)
- aff-1 (Cell fusion protein aff-1)
- egl-17 (uncharacterized protein)
- ceh-32 (Homeobox protein ceh-32)
- wrt-1 (Warthog protein 1 N-product)
- rncs-1 (ncRNA)
- dpy-7 (Cuticle collagen dpy-7)
- nas-37 (Zinc metalloproteinase nas-37)
- mir-359 (ncRNA)
- wrt-8 (Warthog protein 8 N-product)
- lon-8 (Protein lon-8)
- mir-46 (ncRNA)
- mir-238 (ncRNA)
- mir-241 (ncRNA)
- mir-788 (ncRNA)
- alr-1 (Homeobox ARX homolog alr-1)
- clh-1 (CBS domain-containing protein)
- ndg-4 (Nose resistant-to-fluoxetine protein N-terminal domain-containing protein)
- lite-1 (High-energy light unresponsive protein 1)
- mec-8 (RRM domain-containing protein)
- ltd-1 (Lim and transglutaminase domain protein ltd-1)
- mir-79 (ncRNA)
- mlt-7 (Peroxidase mlt-7 light chain)
- pnc-1 (nicotinamidase)
- cdc-42 (Cell division control protein 42 homolog)
- smp-1 (Sema domain-containing protein;Semaphorin-1A)
- cuc-1 (Copper transport protein ATOX1)
- mir-47 (ncRNA)
- eff-1 (Protein kinase domain-containing protein)
- mir-35 (ncRNA)
- mir-237 (ncRNA)
- pxf-1 (Rap guanine nucleotide exchange factor;Rap guanine nucleotide exchange factor 2)
- ceh-14 (LIM/homeobox protein ceh-14)
- mir-42 (ncRNA)
- smf-3 (NRAMP-like transporter smf-3)
- nas-3 (Zinc metalloproteinase nas-3)
- hpl-1 (Chromobox protein homolog hpl-1)
- slt-1 (Slit homolog 1 protein)
- lin-4 (ncRNA)
- kin-15 (Receptor-like tyrosine-protein kinase kin-15;receptor protein-tyrosine kinase)
- mir-44 (ncRNA)
- ceh-43 (Homeobox domain-containing protein;Homeobox protein ceh-43)
- dgn-1 (Dystroglycan 1)
- elt-3 (Transcription factor elt-3)
- lrp-1 (Low-density lipoprotein receptor-related protein)
- cpz-1 (Cathepsin Z-1)
- wrt-4 (Warthog protein 4 N-product)
- btbd-10 (BTB domain-containing protein)
- lon-3 (Cuticle collagen lon-3)
- mir-235 (ncRNA)
- mir-71 (ncRNA)
- mir-41 (ncRNA)
- kin-16 (Receptor-like tyrosine-protein kinase kin-16)
- unc-130 (Forkhead box protein unc-130)
- pax-3 (Paired box protein 3 homolog)
- mir-53 (ncRNA)
- mir-84 (ncRNA)
- nrf-6 (Nose resistant to fluoxetine protein 6)
- pps-1 (Sulfate adenylyltransferase)
- sur-5 (Acetoacetyl-CoA synthetase)
- qua-1 (Protein qua-1)
- vha-17 (V-type proton ATPase subunit e)
- efn-2 (Ephrin RBD domain-containing protein)
- nas-36 (Zinc metalloproteinase nas-36)
- hbl-1 (C2H2-type domain-containing protein;Hunchback-like protein)
- hcp-3 (Histone H3-like centromeric protein hcp-3)
- mlt-8 (uncharacterized protein)
- cki-1 (Cyclin-dependent kinase inhibitor 1)
- mir-230 (ncRNA)
- ceh-16 (Homeobox protein engrailed-like ceh-16)
- mlt-10 (Molting protein mlt-10)
- sma-6 (Serine/threonine-protein kinase receptor sma-6)
- lin-29 (C2H2-type domain-containing protein;Zinc finger transcription factor lin-29)
